# papillary renal cell carcinoma

Organism: Danio rerio
Source: Alliance of Genome Resources disease annotations
Evidence codes: IEA electronic annotation

A renal cell carcinoma that is characterized by the development of multiple, bilateral papillary renal tumors.

Associated genes (4):
- mycb (MYC proto-oncogene, bHLH transcription factor b): marker via orthology, IEA based on MYC (Hsa)
- prcc (proline rich mitotic checkpoint control factor): implicated via orthology, IEA based on PRCC (Hsa)
- myca (MYC proto-oncogene, bHLH transcription factor a): marker via orthology, IEA based on MYC (Hsa)
- met (MET proto-oncogene, receptor tyrosine kinase): implicated via orthology, IEA based on MET (Hsa)

Identifier: DOID:4465
Synonyms: chromophil carcinoma of kidney; papillary kidney carcinoma; papillary renal cell carcinoma 1; PAPILLARY RENAL CELL CARCINOMA TYPE 1; RCCP1; sporadic papillary renal cell carcinoma
Parent terms: is a papillary carcinoma; is a renal cell carcinoma
